Organism: Homo sapiens
Source: DGIdb

Targets (5):
- PIK3CA (phosphatidylinositol-4,5-bisphosphate 3-kinase catalytic subunit alpha): inhibitor; GuideToPharmacology
- PIK3CG (phosphatidylinositol-4,5-bisphosphate 3-kinase catalytic subunit gamma): inhibitor; GuideToPharmacology
- MTOR (mechanistic target of rapamycin kinase): inhibitor; GuideToPharmacology
- PIK3CB (phosphatidylinositol-4,5-bisphosphate 3-kinase catalytic subunit beta): inhibitor; GuideToPharmacology
- PIK3CD (phosphatidylinositol-4,5-bisphosphate 3-kinase catalytic subunit delta): inhibitor; GuideToPharmacology

Compound: COMPOUND 15A [PMID: 32069401]
